Organism: Homo sapiens
Source: Enrichr library Jensen DISEASES Curated 2025
Set type: genes associated with a disease
Resource: http://diseases.jensenlab.org/

Genes (78):
- RSPH3 (radial spoke head 3)
- RSPH4A (radial spoke head component 4A)
- KIF7 (kinesin family member 7)
- CFAP300 (cilia and flagella associated protein 300)
- IFT172 (intraflagellar transport 172)
- NME8 (NME/NM23 family member 8)
- CCDC40 (coiled-coil domain 40 molecular ruler complex subunit)
- PDE6D (phosphodiesterase 6D)
- DAW1 (dynein assembly factor with WD repeats 1)
- RPGRIP1L (RPGRIP1 like)
- TMEM67 (transmembrane protein 67)
- DNAH5 (dynein axonemal heavy chain 5)
- FOXJ1 (forkhead box J1)
- CC2D2A (coiled-coil and C2 domain containing 2A)
- DNAH9 (dynein axonemal heavy chain 9)
- B9D2 (B9 domain containing 2)
- DNAH8 (dynein axonemal heavy chain 8)
- DNAAF5 (dynein axonemal assembly factor 5)
- C2CD3 (C2 domain containing 3 centriole elongation regulator)
- ZMYND10 (zinc finger MYND-type containing 10)
- TP73 (tumor protein p73)
- CPLANE1 (ciliogenesis and planar polarity effector complex subunit 1)
- DRC4 (dynein regulatory complex subunit 4)
- RSPH1 (radial spoke head component 1)
- TCTN3 (tectonic family member 3)
- GAS2L2 (growth arrest specific 2 like 2)
- DNAL1 (dynein axonemal light chain 1)
- CEP104 (centrosomal protein 104)
- CSPP1 (centrosome and spindle pole associated protein 1)
- NEK10 (NIMA related kinase 10)
- MCIDAS (multiciliate differentiation and DNA synthesis associated cell cycle protein)
- DNAJB13 (DnaJ heat shock protein family (Hsp40) member B13)
- TMEM216 (transmembrane protein 216)
- CEP120 (centrosomal protein 120)
- CFAP298 (cilia and flagella associated protein 298)
- DNAI2 (dynein axonemal intermediate chain 2)
- DNAAF3 (dynein axonemal assembly factor 3)
- STK36 (serine/threonine kinase 36)
- INPP5E (inositol polyphosphate-5-phosphatase E)
- DNAH11 (dynein axonemal heavy chain 11)
- TMEM231 (transmembrane protein 231)
- CEP290 (centrosomal protein 290)
- CCDC39 (coiled-coil domain 39 molecular ruler complex subunit)
- CCNO (cyclin O)
- CENPF (centromere protein F)
- MKS1 (MKS transition zone complex subunit 1)
- KIAA0586 (KIAA0586)
- TCTN2 (tectonic family member 2)
- CEP41 (centrosomal protein 41)
- TCTN1 (tectonic family member 1)
- DRC1 (dynein regulatory complex subunit 1)
- BRWD1 (bromodomain and WD repeat domain containing 1)
- DNAAF1 (dynein axonemal assembly factor 1)
- AHI1 (Abelson helper integration site 1)
- NME5 (NME/NM23 family member 5)
- B9D1 (B9 domain containing 1)
- DRC2 (dynein regulatory complex subunit 2)
- ARL13B (ARF like GTPase 13B)
- TMEM237 (transmembrane protein 237)
- DNAI1 (dynein axonemal intermediate chain 1)
- DNAH1 (dynein axonemal heavy chain 1)
- DNAAF2 (dynein axonemal assembly factor 2)
- HYDIN (HYDIN axonemal central pair apparatus protein)
- TTC12 (tetratricopeptide repeat domain 12)
- DNAH7 (dynein axonemal heavy chain 7)
- TTC21B (tetratricopeptide repeat domain 21B)
- TMEM107 (transmembrane protein 107)
- RSPH9 (radial spoke head component 9)
- OFD1 (OFD1 centriole and centriolar satellite protein)
- LRRC56 (leucine rich repeat containing 56)
- NPHP1 (nephrocystin 1)
- ZNF423 (zinc finger protein 423)
- SPAG1 (sperm associated antigen 1)
- CFAP74 (cilia and flagella associated protein 74)
- POC1B (POC1 centriolar protein B)
- RPGR (retinitis pigmentosa GTPase regulator)
- DNAAF4 (dynein axonemal assembly factor 4)
- TMEM138 (transmembrane protein 138)

Set: CILIOPATHY
